AP complex, mu/sigma subunit
Homo sapiens, Harmonizome dataset InterPro Predicted Protein Domain Annotations

Link: https://www.ebi.ac.uk/interpro/entry/IPR022775
Set type: protein domain
Association: protein-protein domain associations by sequence similarity to domain signatures
Measurement: association by computational motif search

Genes (16):
AP1M1, AP4M1, AP4S1, AP1M2, ARCN1, AP1S3, COPZ1, AP2M1, AP1S1, AP1S2, AP3M1, AP3M2, AP2S1, COPZ2, AP3S1, AP3S2
